Organism: Homo sapiens
Source: ChEA3 tissue library, endocrine glands
Content: genes co-expressed with the factor in samples of this tissue

Co-expressed genes (300):
CELA3A, ZNF781, RP11-562I5.2, RP11-485M7.1, MTCO1P1, CCDC54, MRPL42P4, RP5-1065J22.2, PRDM13, FAM197Y6, RP11-24C14.1, DUX4L29, HNRNPA1P32, C1QBPP1, PSMD12P1, RPS16P8, RP11-402G3.4, MRPS21P1, RP3-378P9.2, OR5B1P, RP4-580O19.2, CYCSP11, RPL23P4, RPS20P32, RPL22P19,
HMGN1P11, TRIM51HP, THUMPD3P1, AC006483.5, LSM3P4, RPL7AP23, CTD-2060C23.1, RP11-51L5.3, RPS15AP9, TUBAP4, RP11-185N2.1, RP11-397G5.2, RP11-33E24.3, RP11-112N19.1, RP11-156F23.2, RP11-30K9.7, RP11-579O24.1, CCT6P4, RP11-237P21.1, RBM17P4, TGIF1P1, PHB1P21, GAS2L1P2, HNRNPA1P11, CTC-273B12.7,
RP11-438N5.2, AC068657.2, BTF3P10, WBP11P1, RP4-738P11.3, OR7A5, RP11-539G18.1, HNRNPA1P72, RP11-77O7.1, RP11-719K4.3, HNRNPA1P37, RPS15AP24, CTD-2312P21.1, RP11-599J14.2, RP11-45P22.2, RP11-487I5.4, SETP7, RP4-595K12.1, YWHAEP1, HAND2, FBLL1, ABT1P1, DYNC1I2P1, AC096775.2, MUCL3,
RP11-365O16.5, RP13-824C8.2, AC067945.3, CTAGE10P, RPSAP43, ZNF511-PRAP1, RP11-452K20.1, TTC9B, DUX4L9, AC098828.3, PGPEP1L, DUX4L28, RP4-728D4.3, RP11-77K12.7, RP11-19G24.1, HMGN1P10, HNRNPA1P20, RP11-317B17.3, TUBB4BP7, RPL9P5, PSMB11, RP4-673D20.6, HNRNPH1P3, HAUS7, RP11-377D9.1,
RPL21P132, RP11-90H3.2, RP11-690G19.4, MTND2P5, AP000568.2, RP3-425P12.4, RPSAP1, RP3-486D24.1, CFAP90, AC087163.2, HNRNPA1P36, RPL7AP33, CTB-47B8.5, GSTA11P, TUBB8P5, EIF4A1P1, AFG1L, RP1-308E4.1, SERBP1P1, RP5-875O13.7, MUC12, ANXA2P2, GPR75-ASB3, RP1-303A1.1, HSP90B2P,
CDK15, RPL7AP7, RAC1P4, MAP3K7CL, HNRNPCL1, RP11-421N8.1, CTAGE1, ATP5PBP7, RPS26P4, RPS26P34, ATP5PBP6, PRCD, GLI2, BOLA1, DYNLL1P3, CTAGE16P, GNG13, RPS7P6, MYL3, RP4-597J3.1, CICP12, JMJD7, HNRNPA1P43, CTD-2651B20.2, PRKAG3,
HNRNPCP10, NPM1P50, CTD-3066C23.1, RP11-301G21.1, EEF1A1P26, KLF2P2, RP11-730A19.7, TCEANC, ARPC3P5, TPT1P1, RP11-1085N6.1, RP11-288G3.4, LDLRAD1, GYG1P1, RP11-1046B16.1, BTF3P8, GMPSP1, AC002543.2, MTCYBP7, WDR4, GNG10, RPL21P107, RPL21P11, RP11-481E4.1, HNRNPA1P50,
RPL21P120, RPL7P59, RPS4XP21, RP11-147I3.1, NLRP9, CLDN22, RPL21P50, RP11-252I14.1, HNRNPA3P8, RP11-179H18.5, HNRNPA1P30, ANXA2P1, RPL5P15, RP11-109L13.1, SPINK13, RP13-15M17.1, RP3-340B19.2, ANP32AP1, RPL21P17, RPL21P127, RP11-91A18.1, HMGB1P20, EIF2S2P3, RP11-62H7.3, EIF2S2P5,
RPS4XP3, AC024937.4, C6orf136, RP11-329J18.4, HSPD1P9, RPS26P8, RP13-512J5.1, CYP2U1, RP11-43D4.2, RWDD4P2, RP4-682E18.1, UTS2, RPL34P33, FUOM, RP11-613C6.4, RP11-558O12.1, MTCO2P22, HNRNPCP3, ZNF449, C17orf58, RP11-465N4.2, RP11-62H7.2, IL9R, AC005522.6, RP4-641G12.4,
AC093142.2, ANKRD22, RPS12P21, SLC52A3, STMN1P1, ATP5MFP3, RPL23AP75, RP4-539M6.19, SLC10A7, RP11-200A13.2, FGFBP3, RWDD4P1, RP11-534L20.4, ATF7IP2, C5orf22, RP11-366L18.1, HDDC2, H2BC16P, FAM133DP, TGM5, HNRNPA1P13, RGSL1, AFF2, MRAS, RPL12P11,
TSFM, MRPS35, CACNA2D2, NECAB2, FHOD3, EIF3EP1, RP11-312J18.3, RP11-463O9.1, RP11-403P14.1, AP1AR, ACTG1P4, NPM1P46, HNRNPA1P16, ZG16, CBLN3, NDUFA5, RP1-4G17.5, PHB1P9, RPL9P28, SULT1E1, SSR4P1, ZSCAN9, DCPS, SMIM22, RPL12P33,
RPL7P52, ZNF729, VWC2, HNRNPKP3, PIERCE1, DRC5, RP11-546B8.5, WT1, RP11-553P9.1, HNRNPA1P63, PSTK, NDUFAF1, RPL7P37, PSMD4P1, RP4-612C19.1, CTC-470C15.1, PHF21A, DCAF4, CTD-2063L20.1, TMEM203, TPI1P4, CTD-3193K9.1, FAM178B, RPS2P24, FKBP1B

Transcription factor: MYT1 (myelin transcription factor 1)
